# RAC2 GTPase cycle

Organism: Homo sapiens
Source: Harmonizome dataset Reactome Pathways 2024
Set type: pathway
Association: protein-pathway associations from curated pathways
Measurement: association by literature curation

Genes (88):
- ABI1 (abl interactor 1)
- ABI2 (abl interactor 2)
- ABR (ABR activator of RhoGEF and GTPase)
- ANKLE2 (ankyrin repeat and LEM domain containing 2)
- ARHGAP1 (Rho GTPase activating protein 1)
- ARHGAP17 (Rho GTPase activating protein 17)
- ARHGAP21 (Rho GTPase activating protein 21)
- ARHGAP26 (Rho GTPase activating protein 26)
- ARHGAP32 (Rho GTPase activating protein 32)
- ARHGAP35 (Rho GTPase activating protein 35)
- ARHGAP39 (Rho GTPase activating protein 39)
- ARHGAP42 (Rho GTPase activating protein 42)
- ARHGDIA (Rho GDP dissociation inhibitor alpha)
- ARMCX3 (armadillo repeat containing X-linked 3)
- BAIAP2L1 (BAR/IMD domain containing adaptor protein 2 like 1)
- BCR (BCR activator of RhoGEF and GTPase)
- BRK1 (BRICK1 subunit of SCAR/WAVE actin nucleating complex)
- CAV1 (caveolin 1)
- CDC42 (cell division cycle 42)
- CDC42EP1 (CDC42 effector protein 1)
- CDC42EP4 (CDC42 effector protein 4)
- CYBA (cytochrome b-245 alpha chain)
- CYBB (cytochrome b-245 beta chain)
- CYFIP1 (cytoplasmic FMR1 interacting protein 1)
- DEF6 (DEF6 guanine nucleotide exchange factor)
- DEPDC1B (DEP domain containing 1B)
- DIAPH3 (diaphanous related formin 3)
- DOCK1 (dedicator of cytokinesis 1)
- DOCK10 (dedicator of cytokinesis 10)
- DOCK2 (dedicator of cytokinesis 2)
- DOCK3 (dedicator of cytokinesis 3)
- DOCK4 (dedicator of cytokinesis 4)
- DSG2 (desmoglein 2)
- EMD (emerin)
- EPHA2 (EPH receptor A2)
- ERBIN (erbb2 interacting protein)
- ESYT1 (extended synaptotagmin 1)
- GARRE1 (granule associated Rac and RHOG effector 1)
- GIT1 (GIT ArfGAP 1)
- GIT2 (GIT ArfGAP 2)
- IQGAP1 (IQ motif containing GTPase activating protein 1)
- ITGB1 (integrin subunit beta 1)
- LAMTOR1 (late endosomal/lysosomal adaptor, MAPK and MTOR activator 1)
- LBR (lamin B receptor)
- LEMD3 (LEM domain containing 3)
- LMAN1 (lectin, mannose binding 1)
- MCAM (melanoma cell adhesion molecule)
- MCF2 (MCF.2 cell line derived transforming sequence)
- MPP7 (MAGUK p55 scaffold protein 7)
- MTX1 (metaxin 1)
- NCF1 (neutrophil cytosolic factor 1)
- NCF2 (neutrophil cytosolic factor 2)
- NCF4 (neutrophil cytosolic factor 4)
- NCKAP1 (NCK associated protein 1)
- NCKAP1L (NCK associated protein 1 like)
- NHS (NHS actin remodeling regulator)
- OPHN1 (oligophrenin 1)
- PAK1 (p21 (RAC1) activated kinase 1)
- PAK2 (p21 (RAC1) activated kinase 2)
- PAK4 (p21 (RAC1) activated kinase 4)
- PGRMC2 (progesterone receptor membrane component 2)
- PIK3CA (phosphatidylinositol-4,5-bisphosphate 3-kinase catalytic subunit alpha)
- PIK3R1 (phosphoinositide-3-kinase regulatory subunit 1)
- PIK3R2 (phosphoinositide-3-kinase regulatory subunit 2)
- PIK3R3 (phosphoinositide-3-kinase regulatory subunit 3)
- PLD2 (phospholipase D2)
- PREX1 (phosphatidylinositol-3,4,5-trisphosphate dependent Rac exchange factor 1)
- RAB7A (RAB7A, member RAS oncogene family)
- RAC2 (Rac family small GTPase 2)
- RACGAP1 (Rac GTPase activating protein 1)
- SAMM50 (SAMM50 sorting and assembly machinery component)
- SLITRK5 (SLIT and NTRK like family member 5)
- STBD1 (starch binding domain 1)
- SWAP70 (switching B cell complex subunit SWAP70)
- SYDE1 (synapse defective Rho GTPase activating protein 1)
- TAOK3 (TAO kinase 3)
- TFRC (transferrin receptor)
- TIAM1 (TIAM Rac1 associated GEF 1)
- TMPO (thymopoietin)
- TRIO (trio Rho guanine nucleotide exchange factor)
- VAMP3 (vesicle associated membrane protein 3)
- VANGL1 (VANGL planar cell polarity protein 1)
- VAPB (VAMP associated protein B and C)
- VAV1 (vav guanine nucleotide exchange factor 1)
- VAV2 (vav guanine nucleotide exchange factor 2)
- VAV3 (vav guanine nucleotide exchange factor 3)
- VRK2 (VRK serine/threonine kinase 2)
- WASF2 (WASP family member 2)

Link: https://reactome.org/PathwayBrowser/#/R-HSA-9013404
